# cardiac muscle cell differentiation (GO:0055007)

Organism: Mus musculus
Source: miEAA, GO Annotations indirect mature

microRNAs (70):
mmu-miR-106a-5p, mmu-miR-106b-5p, mmu-miR-1192, mmu-miR-124-3p, mmu-miR-125b-1-3p, mmu-miR-1264-3p, mmu-miR-128-3p, mmu-miR-129-5p, mmu-miR-137-3p, mmu-miR-138-5p, mmu-miR-148a-3p, mmu-miR-153-3p, mmu-miR-17-5p, mmu-miR-181a-5p, mmu-miR-182-5p, mmu-miR-185-5p, mmu-miR-1894-5p, mmu-miR-1897-5p, mmu-miR-19a-3p, mmu-miR-19b-3p, mmu-miR-1a-3p, mmu-miR-206-3p, mmu-miR-208a-3p, mmu-miR-20a-5p, mmu-miR-20b-5p,
mmu-miR-216b-5p, mmu-miR-219a-5p, mmu-miR-223-3p, mmu-miR-23b-3p, mmu-miR-24-3p, mmu-miR-26a-5p, mmu-miR-27a-3p, mmu-miR-27b-3p, mmu-miR-301b-3p, mmu-miR-3090-3p, mmu-miR-30e-5p, mmu-miR-324-3p, mmu-miR-326-3p, mmu-miR-327, mmu-miR-330-5p, mmu-miR-335-3p, mmu-miR-339-5p, mmu-miR-340-5p, mmu-miR-342-3p, mmu-miR-3473c, mmu-miR-34a-5p, mmu-miR-34b-3p, mmu-miR-34b-5p, mmu-miR-362-5p, mmu-miR-363-3p,
mmu-miR-377-3p, mmu-miR-378b, mmu-miR-3971, mmu-miR-425-5p, mmu-miR-495-3p, mmu-miR-499-5p, mmu-miR-501-5p, mmu-miR-509-5p, mmu-miR-5101, mmu-miR-541-5p, mmu-miR-568, mmu-miR-669n, mmu-miR-687, mmu-miR-692, mmu-miR-694, mmu-miR-760-5p, mmu-miR-7b-5p, mmu-miR-9-5p, mmu-miR-92a-3p, mmu-miR-93-5p
